Phenotype: resistance to chemicals: increased (dichloroacetic acid)
Species: Saccharomyces cerevisiae S288C
Database: Saccharomyces Genome Database phenotype annotations
Parent terms: is a resistance to chemicals: increased

Genes whose perturbation gives this phenotype (1):
- FTR1 (high-affinity iron permease FTR1): null, homozygous diploid, competitive growth, increased resistance to genotoxic agent DCA at all inhibitory concentrations tested: IC10 (57.694 mM PMID:34843885
